Mafg (Maf bZIP transcription factor G)
Mus musculus, TFLink, small- and large-scale evidence

Targets (2604):
1700028J19Rik, 1700064H15Rik, 1700086D15Rik, 2010315B03Rik, 2200002D01Rik, 4921504E06Rik, 4930503B20Rik, 4930522L14Rik, 4933427D14Rik, 5730596B20Rik, 7530416G11Rik, 9130230L23Rik, 9430015G10Rik, 9530068E07Rik, A530016L24Rik, A630076J17Rik, AA474408, Aasdh, Aatf, Abcb1a, Abcc1, Abcc3, Abce1, Abcf1, Abcg5,
Abcg8, Abhd17b, Abhd3, Abl1, Abl2, Ablim1, Ablim2, Abtb2, Abtb3, Acaa1a, Acad12, Acbd3, Acbd4, Acd, Ace, Acin1, Acly, Acmsd, Aco2, Acot1, Acot2, Acot4, Acox1, Acp5, Acp7,
Acsl1, Acsm1, Acsm5, Acss2, Acss3, Actn1, Adad2, Adam23, Adam32, Adam33, Adam8, Adam9, Adamts2, Adamts20, Adar, Adat1, Adck2, Adck5, Adcy10, Add3, Adgrb3, Adgrg2, Adgrl2, Adgrv1, Adh1,
Adhfe1, Adk, Adnp2, Adprhl1, Adtrp, Aebp2, Afg1l, Afm, Aftph, Agfg1, Agmo, Ago3, Agps, Agrp, Agtpbp1, Agxt, Agxt2, Ahcyl1, Ahcyl2, Aida, Aimp1, Aip, Akap10, Akap13, Akap9,
Akirin1, Akr1a1, Alb, Albfm1, Aldh1a1, Aldh1a7, Aldh1b1, Aldh1l1, Aldh2, Aldh3a2, Aldh6a1, Aldh7a1, Aldh9a1, Alg12, Alg2, Alg6, Alg9, Alkbh2, Alkbh3, Als2, Ambra1, Amhr2, Ammecr1l, Amph, Amz2,
Anapc10, Anapc13, Anapc5, Ang, Ang2, Ang6, Angptl3, Ank2, Ankle1, Ankrd13d, Ankrd23, Ankrd24, Ankrd26, Ankrd35, Ankrd39, Ankrd40, Ankrd54, Ankrd69, Anks1b, Anks4b, Ankzf1, Aox3, Ap1ar, Ap1g1, Ap1g2,
Ap1m1, Ap2b1, Ap2m1, Ap3d1, Ap3m1, Apba3, Apip, Apmap, Apoa1, Apoa5, Apoc3, Appl2, Aptx, Aqp8, Aqp9, Arap1, Arap2, Arf5, Arfgap2, Arfgef1, Arg1, Arhgap22, Arhgap23, Arhgap24, Arhgap26,
Arhgap28, Arhgap42, Arhgap6, Arhgef15, Arhgef19, Arhgef37, Arhgef4, Arhgef40, Arhgef9, Arid1a, Arid2, Arid3b, Arl13a, Arl2bp, Arl3, Arl5b, Armc1, Armc2, Armc5, Armcx5, Arpc3, Arpc5l, Arrb2, Arsj, Arsk,
Art3, Asah1, Asap2, Asb1, Asb15, Asb6, Ascc3, Asf1b, Asl, Aspa, Aspm, Asxl1, Asxl2, Atf1, Atf6, Atg13, Atg2a, Atg5, Atg7, Atg9a, Atn1, Atosa, Atp10a, Atp13a4, Atp1a1,
Atp1b1, Atp2c2, Atp5f1b, Atp5f1e, Atp5if1, Atp5mc2, Atp5pb, Atp5pd, Atp5pf, Atp5po, Atp6v0a1, Atp6v0d1, Atp8b2, Atp9a, Atxn10, AU041133, Auh, Avl9, Azgp1, B230104I21Rik, B3gnt2, B430305J03Rik, B4galt4, B930094E09Rik, Bacc1,
Bach2, Batf2, Baz2b, BB019430, Bbox1, Bbs12, Bbx, BC024978, Bche, Bckdha, Bcl10, Bcl2l1, Bcl2l10, Bcl2l11, Bcl2l2, Bcl9, Bco1, Bdh2, Bet1, Bet1l, Bicdl1, Bin1, Birc6, Blcap, Blmh,
Blnk, Bltp1, Blvra, Bmf, Bmper, Bnc2, Bnip2, Bnip3l, Bola1, Bpifa5, Brd10, Brd2, Brd3, Brd7, Brd8, Brf1, Brsk1, Brwd3, Bst2, Btaf1, Btbd10, Btc, Bub1, C1galt1, C1qb,
C1qc, C1ra, C3, C4b, C6, C9, Caap1, Cacng5, Cacul1, Calcr, Calm1, Calm2, Calm3, Calml4, Calr, Calr3, Camk1, Camsap2, Cand1, Capn1, Capn3, Capn8, Capza1, Capzb, Carf,
Carnmt1, Casp12, Cat, Cav3, Cbfb, Cbl, Cblc, Cbr3, Cbx7, Ccdc122, Ccdc141, Ccdc146, Ccdc159, Ccdc167, Ccdc186, Ccdc190, Ccdc30, Ccdc32, Ccdc33, Ccdc40, Ccdc6, Ccdc71, Ccdc78, Ccdc80, Ccdc97,
Ccdc9b, Cchcr1, Cck, Ccl12, Ccl2, Ccl24, Ccnt1, Ccnyl1, Ccr5, Ccser2, Cct6b, Cd101, Cd164, Cd200l1, Cd209b, Cd209c, Cd209d, Cd209e, Cd28, Cd36, Cd52, Cd59a, Cd81, Cdc26, Cdc42bpa,
Cdc42bpb, Cdc42ep3, Cdca5, Cdh2, Cdh5, Cdk1, Cdk11b, Cdk12, Cdk16, Cdk19, Cdk20, Cdk5rap2, Cdk8, Cdkn2d, Cdpf1, Cdr2l, Cdsn, Celf1, Celf3, Celsr3, Cenpf, Cenph, Cenpq, Cep295, Cep57l1,
Cep63, Cep95, Cers6, Ces1b, Ces1c, Ces2a, Ces2e, Ces2g, Cetn3, Cfap100, Cfap210, Cfap70, Cfdp1, Cfhr1, Chaf1b, Chchd1, Chd6, Chd8, Chid1, Chn1, Chodl, Chrm3, Chrna7, Chst12, Chtf18,
Chtf8, Chuk, Ciao2a, Cidec, Clba1, Clcn3, Clec16a, Clec4g, Clic1, Clic5, Clp1, Clpx, Clstn3, Cltc, Clu, Cmah, Cmbl, Cmc2, Cmtr1, Cnih3, Cnksr1, Cnmd, Cnot4, Cnot6, Cnst,
Cntn2, Cog5, Col15a1, Col16a1, Col7a1, Commd2, Commd5, Copb2, Copg1, Cops3, Cops6, Copz1, Coq10b, Coq3, Coq4, Coq6, Coq8a, Coq8b, Coro1b, Coro1c, Coro2b, Coro7, Cort, Cox16, Cox18,
Cox19, Cox20, Cox4i1, Cp, Cpb2, Cpeb3, Cpeb4, Cplane2, Cpne1, Cpne4, Cpne6, Cpsf6, Cpt1b, Cpt2, Crcp, Creg1, Creld1, Creld2, Crem, Crhbp, Crls1, Crmp1, Crnn, Crocc, Crybb1,
Crybb3, Crybg2, Cryl1, Csdc2, Csf1, Csmd2, Csnk1d, Csnk1e, Csnk1g3, Csnk2a2ip, Cstdc5, Ct45a, Ctdsp1, Ctdspl, Ctdspl2, Ctnna3, Ctnnbl1, Ctrc, Ctsa, Ctsb, Ctsc, Cuedc1, Cul1, Cul2, Cwc15,
Cxcl10, Cxcl13, Cxcl5, Cyb561a3, Cyb5a, Cyld, Cyp2d9, Cyp2j5, Cyp2r1, Cyp3a25, Cyp3a59, Cyp4a29, Cyp4f14, Cyp4f15, Cyp4v3, Cyp51, Cyp7b1, Cys1, Czib, D130043K22Rik, D1Pas1, D5Ertd579e, D830039M14Rik, Dab1, Dap3,
Dapk2, Dazap2, Dbi, Dbil5, Dcaf17, Dcdc2c, Dclk1, Dcp1a, Dcpp3, Dctn3, Dctn6, Dcun1d1, Dcun1d4, Dcun1d5, Ddo, Ddx11, Ddx3x, Ddx51, Defa26, Dennd1b, Depdc7, Deptor, Derl3, Derpc, Dgat2l6,
Dgcr6, Dgka, Dglucy, Dhcr7, Dhdds, Dhodh, Dhx32, Dhx38, Dhx58, Dicer1, Dimt1, Dipk1b, Dipk2a, Dis3, Disp2, Dixdc1, Dkk3, Dlat, Dlc1, Dlg1, Dlgap1, Dmbt1, Dmc1, Dmpk, Dmtf1,
Dmtn, Dmxl2, Dnah14, Dnah9, Dnai1, Dnai3, Dnai4, Dnaja1, Dnajb13, Dnajb4, Dnajc13, Dnajc25, Dnajc6, Dnase2a, Dner, Dnm1, Dnm2, Dnm3, Dock3, Dock4, Dock9, Dohh, Dok1, Dpf2, Dph1,
Dpm1, Dpm2, Dpm3, Dpy19l3, Dpysl5, Dstn, Dtl, Dtx2, Dtymk, Dus1l, Dus4l, Dusp11, Dusp28, Dvl3, Dxo, Dydc1, Dync2h1, Dynlt5, Dyrk1a, Dyrk3, Dzank1, Dzip1l, E2f2, E2f4, E2f7,
E330034G19Rik, E4f1, Ebp, Echs1, Eci2, Ecpas, Edaradd, Edem3, Eed, Eef1akmt1, Eef1b2, Eef1d, Efcab3, Efemp1, Efhd2, Eftud2, Egf, Egfl7, Egln2, Ehd1, Ehd4, Ehmt1, Eif1, Eif2d, Eif3d,
Eif3e, Eif3f, Eif3k, Eif3m, Eif4b, Eif4ebp1, Eif4h, Eif5, Eif5b, Elf2, Elk1, Elmod3, Eloa, Eloc, Elovl3, Elovl5, Elp3, Elp4, Emc9, Emd, Emid1, Eml3, Enc1, Endov, Eng,
Eno3, Eno4, Enpep, Enpp1, Enpp3, Eny2, Ep300, Epb41, Epb41l2, Epc1, Epha2, Ephb6, Ephx1, Epm2aip1, Epn2, Eppin, Eps8l1, Eps8l2, Eral1, Erc1, Ercc6l2, Ergic1, Ermp1, Errfi1, Esd,
Esrp2, Etfbkmt, Etl4, Etnk1, Etv1, Etv5, Eva1b, Eva1c, Evc, Evi5, Evi5l, Ewsr1, Exoc1, Exoc4, Exosc5, Ext1, Extl2, Eya3, F2, F5, Faap100, Fabp6, Fabp7, Fabp9, Faf1,
Fahd1, Fam107b, Fam111a, Fam120b, Fam131a, Fam161b, Fam168a, Fam169b, Fam185a, Fam186b, Fam217a, Fam229b, Fam50b, Fam53a, Fam53b, Fam76b, Fam98a, Fanca, Fancc, Fancd2, Fancm, Farp1, Fbl, Fbll1, Fbp2,
Fbxo44, Fbxo46, Fbxw13, Fcf1, Fcgbp, Fchsd1, Fcrla, Fdps, Fdxacb1, Fem1a, Fen1, Fer1l6, Ferry3, Fezf2, Fgd3, Fgd4, Fgd6, Fgf1, Fgf13, Fgf2, Fgf9, Fgfr1, Fgfr3, Fgg, Fggy,
Fgl1, Fh1, Fhit, Fkbp15, Fkbp3, Fkbp5, Fkbp9, Flacc1, Fli1, Flna, Flot1, Flvcr1, Flywch1, Fmn1, Fmo1, Fn3krp, Fnbp1l, Fnbp4, Fndc3a, Fntb, Fos, Foxp2, Fpgs, Frem2, Frg1,
Frmd4a, Frrs1, Frs3, Fry, Fstl3, Fto, Ftsj1, Ftsj3, Fundc1, Furin, Fxr2, Fxyd1, G6pc2, Gaa, Gabarapl1, Gabbr1, Gadd45a, Gak, Gale, Galk2, Galns, Galnt1, Galnt11, Galnt2, Gamt,
Gapdh, Garin2, Garnl3, Gata3, Gata6, Gbf1, Gbp10, Gbp2b, Gbp7, Gca, Gcc1, Gcc2, Gcdh, Gcfc2, Gchfr, Gck, Gclm, Gcnt4, Gdpd1, Gemin2, Gemin6, Gemin8, Get4, Gfm2, Gga1,
Ghitm, Gimap9, Gins1, Gins3, Gipc2, Gja1, Gja10, Gk, Glce, Gle1, Glg1, Gli2, Glis3, Glo1, Gls, Gls2, Glud1, Gm10032, Gm10283, Gm10382, Gm10549, Gm10563, Gm10644, Gm10961, Gm10985,
Gm11042, Gm11060, Gm13275, Gm19684, Gm20422, Gm20479, Gm20521, Gm20730, Gm20834, Gm20873, Gm21149, Gm21719, Gm21974, Gm26920, Gm26965, Gm28036, Gm28044, Gm37389, Gm38303, Gm42669, Gm43738, Gm5148, Gm5431, Gm6034, Gm614,
Gm7073, Gm973, Gmeb1, Gmpr2, Gna11, Gna12, Gnao1, Gnas, Gnat1, Gnb1, Gne, Gng2, Gnl3l, Gnpda1, Golga2, Golga4, Golga7, Golim4, Gpalpp1, Gpat4, Gpld1, Gpr107, Gpr137c, Gpr39, Gpr61,
Gpr85, Gprasp1, Gprin3, Gps1, Gps2, Gpsm1, Grb14, Grhl2, Gripap1, Grk4, Gsdma2, Gsdmc, Gsk3a, Gsn, Gsr, Gsta4, Gstm4, Gstm5, Gstm7, Gstp1, Gstp2, Gtf2a1, Gtf2a2, Gtf2f2, Gtf2i,
Gtpbp2, Guca1a, Guk1, Gys1, H1f0, H1f1, H2-Eb1, H2-K1, H2-Q1, H2-T10, H2-T22, H2ac20, H2bc18, H2bc4, H3-3a, H3c1, H3c2, H4c1, H6pd, Hacd4, Hadha, Hagh, Haghl, Hal, Hao1,
Haus8, Hax1, Hbs1l, Hcar2, Hdhd3, Heatr1, Heatr6, Hectd3, Hecw2, Helq, Hemk2, Herpud1, Herpud2, Hes6, Hfe, Hhatl, Hif1a, Hilpda, Hip1, Hira, Hjv, Hmgcs2, Hmox1, Hnrnpdl, Hnrnph3,
Hnrnpl, Hnrnpll, Hoga1, Homer1, Hormad2, Hoxa9, Hoxd1, Hoxd3, Hpd, Hpgd, Hpx, Hrk, Hs2st1, Hsbp1, Hsd3b7, Hsf4, Hspa12a, Hspa14, Hspb1, Hspb3, Hspbp1, Hspd1, Hspe1, Hspg2, Htra1,
Htra3, Hyal1, Hyal5, Iars1, Ica1, Id1, Id2, Idh1, Idh2, Idnk, Ier3, Ier3ip1, Ifi204, Ifi205, Ifi35, Ifit1, Ifit1bl2, Ifrd1, Ifrd2, Ift20, Ift27, Ift38, Iftap, Igf1, Igfbp4,
Igfn1, Ighmbp2, Igkv12-89, Igsf10, Iigp1c, Ikbkb, Ikbke, Ikbkg, Il10, Il16, Il1r1, Il1rn, Il4ra, Il6st, Ilf2, Ilk, Impa2, Inafm1, Inhca, Inip, Insig2, Ints2, Ints3, Ints8, Ipcef1,
Ipp, Iqank1, Iqcg, Iqch, Iqck, Iqub, Irak2, Irf2bp1, Irf8, Irgq, Isoc2a, Isy1, Itga2b, Itga6, Itga8, Itgad, Itgam, Itgb5, Itih3, Itih4, Itsn1, Ivd, Jade1, Jchain, Jrkl,
Kat2b, Kat5, Katna1, Kbtbd6, Kcna6, Kcnab2, Kcnab3, Kcnc3, Kcnip4, Kctd12, Kctd19, Kdm1a, Kdm4b, Kdm4d, Khdc4, Khdrbs1, Kiaa0100, Kiaa1522, Kif1b, Kif20a, Kif21b, Kif3a, Kif5b, Kif5c, Kifc1,
Klc1, Klc2, Klhl26, Klhl34, Klhl35, Kmt2e, Kmt5a, Kng1, Kras, Krcc1, Krt12, Krt13, Krt71, Krtap10-29, Krtap29-1, Ktn1, Kynu, L2hgdh, Lacc1, Lamc3, Lamp2, Lap3, Laptm4b, Larp4, Lars2,
Lbp, Lca5l, Lcat, Lck, Lcmt1, Lcp1, Ldha, Ldlrad3, Lect2, Leprot, Letmd1, Lgals3bp, Lgals8, Lgr4, Lhx1, Lifr, Limch1, Limk1, Lin28a, Lin52, Lin54, Lmf2, Lmna, Lmo2, Lonp2,
Loxl3, Lpar1, Lpcat3, Lpin1, Lpin3, Lratd1, Lrp12, Lrp1b, Lrp3, Lrpap1, Lrpprc, Lrrc20, Lrrc31, Lrrc59, Lrrc63, Lrrc66, Lrrc8d, Lrrfip2, Lrrk1, Lrrn4, Lrtm1, Lsg1, Lta4h, Ltbr, Ltf,
Luc7l, Ly6g6e, Ly96, Lyg1, Lyplal1, Lyrm7, Lysmd4, Lyve1, Lzic, M1ap, Macf1, Macroh2a1, Mad1l1, Mad2l2, Madd, Mafb, Mafg, Magea10, Magea2, Mak, Mak16, Malt1, Maml2, Manba, Manbal,
Manf, Map2, Map2k6, Map3k14, Map3k2, Map3k21, Map3k7, Map3k7cl, Map4, Map4k1, Map7, Mapda, Mapk15, Mapk8ip2, Mapkap1, Mapkbp1, Mapre1, Mapre2, Marchf2, Marchf3, Marchf8, Mars1, Marveld1, Masp2, Mast2,
Mast4, Mat2b, Mbd2, Mbd3, Mbd5, Mbtps2, Mcm7, Mcmdc2, Mcph1, Mcu, Mdh1, Mdm2, Mdn1, Med1, Med13, Med18, Med19, Med29, Med7, Med9, Mef2b, Megf11, Meioc, Mepce, Metap1d,
Metap2, Metrnl, Mettl16, Mettl21a, Mettl8, Mff, Mfsd1, Mfsd11, Mfsd12, Mgat1, Mgat4c, Mgat5, Mgst2, Mgst3, Mia2, Mia3, Mical1, Mideas, Mief1, Mier1, Mif4gd, Miip, Mindy1, Mipol1, Mitd1,
Mitf, Mki67, Mknk1, Mlh1, Mlkl, Mlxip, Mmp10, Mmp11, Mmp12, Mmp13, Mmp9, Mn1, Mns1, Mob4, Mocs1, Mocs2, Mocs3, Mogat1, Mok, Morc3, Mospd3, Mphosph8, Mplkip, Mpnd, Mpst,
Mpzl3, Mrap, Mrgpra4, Mrgprd, Mrm3, Mroh1, Mroh7, Mrpl1, Mrpl13, Mrpl14, Mrpl17, Mrpl20, Mrpl24, Mrpl30, Mrpl4, Mrpl42, Mrpl48, Mrpl50, Mrps12, Mrps14, Mrps18c, Mrps2, Mrps28, Ms4a5, Msi2,
Msmp, Mst1, Mtbp, Mtch2, Mtcl1, Mtco1, Mtfr1, Mtg1, Mtln, Mto1, Mtpap, Mtpn, Mttp, Mtus1, Mvd, Mybl2, Mybpc1, Myc, Mycl, Myef2, Myh13, Myh14, Myh7b, Myh8, Myl1,
Mynn, Myo18a, Myo5b, Myo6, Myo7b, Myo9b, Myocd, Mypop, N4bp2l2, Naa30, Naa35, Naa80, Nabp2, Nadk2, Naip2, Napa, Napg, Nars1, Nars2, Nat10, Nat2, Nat8f2, Nav2, Nbeal1, Ncapd2,
Ncf2, Nck2, Ncoa2, Ncoa6, Ncor2, Ndel1, Ndfip2, Ndor1, Ndufa5, Ndufb8, Ndufc1, Ndufs1, Necap1, Necap2, Nedd8, Nek10, Nelfa, Neurl2, Nf2, Nfat5, Nfe2l1, Nfia, Nfkb1, Nfkbiz, Nfya,
Nfyc, Nhsl1, Niban2, Niban3, Ninj1, Nipal3, Nisch, Nit1, Nkiras1, Nkrf, Nkx2-5, Nlgn2, Nlrp4c, Nlrp4e, Nlrp6, Nmbr, Nmd3, Nme3, Nol11, Nop14, Nop2, Nopchap1, Notch4, Npas2, Nqo1,
Nr1d1, Nr1h4, Nr1i2, Nr2f6, Nr5a2, Nrep, Nrf1, Nrg4, Nrxn3, Nsa2, Nsd3, Nsmaf, Nsmce2, Nsmf, Nsun2, Nsun6, Nt5c2, Nthl1, Nucks1, Nudt8, Nuf2, Nufip1, Nufip2, Nuggc, Numbl,
Nup160, Nup210l, Nup42, Nup43, Nup50, Nup88, Nupr1, Nutf2, Oaf, Oas1b, Oas1c, Oas1f, Oasl2, Oat, Odr4, Ogg1, Ogt, Ola1, Olfml3, Omg, Omt2a, Ooep, Opa3, Ophn1, Or2g1,
Or2w25, Or2y1g, Or2z2, Or4a81, Or4x6, Or51r1, Or51s1, Or5b118, Or5b94, Or6b3, Or8u9, Or9m1b, Orc1, Osbpl1a, Osbpl3, Osbpl8, Osbpl9, Oser1, Osgin1, Ostf1, Otos, Otud6b, Otulin, Otulinl, Oxsm,
P2ry1, P2ry12, P2ry4, P4ha2, Pacrg, Pacsin3, Paf1, Pagr1a, Pagr1b, Paip2b, Pak1ip1, Pak2, Palm3, Palmd, Pals2, Pam16, Papola, Papolg, Paqr3, Pard3, Pard6a, Park7, Pask, Patj, Pax9,
Pbk, Pbld1, Pbld2, Pbx1, Pbx3, Pcbp3, Pcca, Pcdh12, Pcdh17, Pcdha7, Pcdhgb7, Pcf11, Pcgf2, Pcmtd1, Pcna, Pcnp, Pcsk7, Pctp, Pcyox1l, Pcyt1a, Pcyt2, Pdc, Pdcd10, Pde4d, Pde5a,
Pde6a, Pdss1, Pdyn, Peds1, Pelo, Pepd, Pex11a, Pex11g, Pex12, Pex14, Pex5, Pf4, Pgap2, Pgpep1, Pgrmc2, Pgs1, Phactr1, Phactr2, Phax, Phb1, Phc2, Phf10, Phf12, Phf23, Phf5a,
Phip, Phlda3, Phospho2, Phrf1, Phykpl, Pi4ka, Pigl, Pigq, Pigr, Pigt, Pik3c2g, Pik3c3, Pik3cd, Pik3r1, Pikfyve, Pim2, Pin1rt1, Pir, Pitpnm1, Pitpnm2, Pitpnm3, Pkd1, Pkd1l2, Pkd2l2, Pkdcc,
Pkp2, Pkp4, Pla2g10, Pla2g2e, Pla2g6, Plac8, Plcb1, Plcb4, Plce1, Plch2, Plec, Plekha4, Plekha6, Plekhb1, Plekhg2, Plekhh3, Plin5, Plpp1, Plrg1, Plxnb1, Pmf1, Pmp2, Pnpla3, Pnpla7, Pnpt1,
Pnrc1, Pnrc2, Poc1a, Podxl2, Polg, Polr1a, Polr2a, Polr2k, Polr3c, Polr3f, Pomgnt1, Pon1, Pon3, Pop1, Por, Pot1a, Pou5f1, Pou6f1, Pou6f2, Ppcs, Ppfia1, Ppfibp2, Ppig, Ppil1, Ppil6,
Ppip5k2, Ppp1cb, Ppp1r11, Ppp1r12c, Ppp1r7, Ppp2r2d, Ppp2r5c, Ppp3ca, Ppp3r1, Ppp5c, Pptc7, Ppy, Pramel6, Prc1, Prdm1, Prdm16, Prdm9, Prdx1, Preb, Prex1, Prkacb, Prkag2, Prkar1b, Prlr, Prmt5,
Prob1, Proc, Prodh2, Prom1, Proz, Prpf19, Prpf38a, Prpf4, Prps1l1, Prps1l3, Prr13, Prss29, Prss35, Prss52, Prss57, Psat1, Psen2, Psma3, Psma7, Psmb2, Psmb6, Psmb9, Psmd1, Psmd11, Psmd14,
Psmd3, Psme2, Psph, Pstpip1, Ptcd3, Ptch1, Ptch2, Ptdss1, Ptges, Ptges3, Ptk2, Ptk2b, Ptov1, Ptp4a1, Ptpn1, Ptpn12, Ptpn23, Ptpn3, Ptprd, Ptpro, Pum2, Pum3, Pxmp4, Pxn, Qdpr,
Qtrt1, R3hcc1, R3hcc1l, R3hdm1, Rab11a, Rab11fip4, Rab17, Rab18, Rab27a, Rab31, Rab39a, Rab40c, Rab43, Rab8a, Rabl6, Rac1, Rack1, Rad51c, Rad54l, Rad54l2, Rad9b, Ralgds, Ramac, Ramp2, Ranbp2,
Ranbp3, Ranbp3l, Rangap1, Raph1, Rarg, Rars1, Rasal2, Rasgrp2, Rasgrp3, Rb1cc1, Rbbp9, Rbck1, Rbl1, Rbm25, Rbm28, Rbm45, Rbm5, Rbms3, Rbpms2, Rcan1, Rcbtb1, Rcc2, Rdh11, Rell2, Reln,
Renbp, Resf1, Retsat, Rexo4, Rgs3, Rgs6, Rgs7bp, Rhbdd3, Rhobtb1, Rhobtb2, Rhog, Rhot2, Ric8a, Rida, Riok3, Rlim, Rnase4, Rnaseh2a, Rnd3, Rnf113a2, Rnf121, Rnf123, Rnf149, Rnf157, Rnf168,
Rnf169, Rnf212, Rnf214, Rnf31, Rnf32, Rnf43, Rnf7l, Rngtt, Rnmt, Rnpep, Rock2, Rom1, Rpgrip1, Rpgrip1l, Rpl11, Rpl13a, Rpl15, Rpl22l1, Rpl27a, Rpl32, Rpl37a, Rps14, Rps19bp1, Rps5, Rps6kb1,
Rps6kc1, Rpusd1, Rras, Rrbp1, Rreb1, Rrm1, Rrm2b, Rrp1b, Rrp7a, Rsad1, Rsf1, Rsrc1, Rsrp1, Rtel1, Rtl8b, Rtn3, Rtp4, Rtraf, Rubcn, Rundc3a, Rusf1, Ruvbl1, Ruvbl2, Rxrg, Rxylt1,
Sack1d, Sapcd2, Sardh, Sars2, Sass6, Satb2, Sc5d, Scap, Sccpdh, Scfd1, Scfd2, Scly, Scn2a, Scpep1, Scrt1, Sdcbp2, Sdr42e1, Sdr9c7, Sds, Sec16a, Sec16b, Sec22a, Sec22b, Sec22c, Sec31a,
Sec61b, Sec63, Secisbp2, Sectm1b, Sel1l, Selenok, Selenop, Sema3b, Sema3c, Sema4a, Sema4b, Sephs1, Sergef, Serinc3, Serpina11, Serpina5, Serpinb3d, Serpinb6b, Serpind1, Serpini1, Sesn1, Sesn2, Setbp1, Setd3, Setd6,
Setx, Sf1, Sfi1, Sfswap, Sft2d1, Sfxn2, Sgk2, Sgk3, Sgo1, Sgsm3, Sh2d1a, Sh2d4a, Sh2d7, Sh3bp5l, Shc1, Shc2, Shc4, Shcbp1l, Shfl, Shisa5, Shisa7, Shisal1, Shld1, Shq1, Shroom3,
Siae, Sidt1, Sike1, Sil1, Sipa1l3, Sirt1, Sirt6, Skap1, Skic8, Slain1, Slain2, Slamf6, Slc10a1, Slc10a2, Slc10a5, Slc11a1, Slc11a2, Slc13a4, Slc15a4, Slc16a6, Slc17a5, Slc19a2, Slc1a5, Slc22a23, Slc22a7,
Slc23a2, Slc25a12, Slc25a15, Slc25a19, Slc25a22, Slc25a38, Slc25a40, Slc25a5, Slc26a1, Slc27a4, Slc29a1, Slc30a1, Slc30a7, Slc30a9, Slc34a3, Slc35f2, Slc35h1, Slc36a4, Slc37a2, Slc38a3, Slc38a7, Slc39a13, Slc39a14, Slc39a3, Slc3a2,
Slc45a3, Slc45a4, Slc4a2, Slc5a4a, Slc66a2, Slc7a14, Slc7a7, Slc7a9, Slc9a1, Slco1b2, Slfn5, Slmap, Smad3, Smarca4, Smarcad1, Smarcb1, Smarcd2, Smdt1, Smg5, Smg7, Smg9, Smim12, Smim19, Smim26, Smim3,
Smim33, Smim35, Smim41, Smim7, Smpd2, Smpd3, Smtn, Smyd2, Smyd3, Snap23, Snd1, Sned1, Snrnp27, Snrnp48, Snrpa, Snrpc, Snw1, Snx1, Snx13, Snx14, Snx2, Snx21, Snx25, Snx3, Snx32,
Snx5, Socs1, Socs3, Socs4, Sorbs2, Sox8, Sp140, Spa17, Spaca3, Spag16, Spag5, Spag9, Spata2, Spata45, Spc25, Spcs2, Speer4d, Speer4e1, Spg11, Spg7, Sphkap, Spice1, Spmip1, Spns1, Spop,
Spp1, Spred2, Sprtn, Spsb1, Spta1, Sptlc2, Sqor, Srd5a1, Srf, Srgap2, Srgn, Srl, Srpk2, Srpra, Srrm1, Srrm2, Srsf2, Srsf9, Srxn1, Ss18l1, Ssbp3, Ssmem1, Sspo, St3gal2, St3gal3,
St3gal4, St3gal5, St6gal1, St7l, Stap2, Stard3nl, Stard5, Stat3, Stat5b, Stau1, Stk11ip, Stk38, Stom, Strbp, Strn3, Stt3a, Stub1, Stx18, Stx4a, Stx5a, Stx7, Stxbp6, Styk1, Styxl2, Sucnr1,
Suds3, Sugct, Sugp2, Sult1c2, Sumf1, Supt3, Susd1, Susd2, Suv39h1, Sv2c, Svip, Swi5, Swt1, Syde2, Sympk, Syne2, Syne3, Synpo, Synpo2, Sypl1, Syt2, Sytl1, Sytl4, Tada1, Taf1a,
Tanc1, Tap1, Tapbp, Tapbpl, Tars3, Tbc1d10b, Tbc1d16, Tbc1d19, Tbc1d20, Tbc1d31, Tbc1d9b, Tbcd, Tbce, Tbcel, Tcaf3, Tcea2, Tcf12, Tcf19, Tcf4, Tcirg1, Tcte2, Tdg, Tdpoz3, Tedc1, Tef,
Tek, Tenm3, Tenm4, Tent4b, Tepsin, Terf1, Tex14, Tex2, Tex26, Tex30, Tfb1m, Tff2, Tfip11, Tg, Tgds, Tgfbr2, Thap2, Thbs4, Thoc3, Thop1, Thra, Thrap3, Thumpd3, Tiam1, Tifa,
Tigd3, Tigd5, Timm10, Timm13, Timm17a, Timm23, Timm8a1, Tinf2, Tirap, Tkt, Tlcd4, Tlk2, Tm2d2, Tm2d3, Tm9sf3, Tmbim4, Tmc1, Tmc3, Tmc6, Tmc8, Tmcc1, Tmcc3, Tmco5a, Tmed2, Tmed9,
Tmeff1, Tmem106a, Tmem106b, Tmem131, Tmem138, Tmem140, Tmem150c, Tmem163, Tmem175, Tmem183a, Tmem184c, Tmem186, Tmem19, Tmem203, Tmem205, Tmem209, Tmem213, Tmem218, Tmem231, Tmem245, Tmem256, Tmem258, Tmem259, Tmem26, Tmem266,
Tmem38a, Tmem40, Tmem42, Tmem50a, Tmem86b, Tmem87b, Tmem9, Tmod4, Tmprss5, Tmt1a3, Tmub2, Tnfaip1, Tnfaip3, Tnfrsf12a, Tnfrsf23, Tnfsf10, Tnk2, Tnnt1, Tnpo1, Tnrc6c, Tns1, Tob2, Tollip, Tomm40l, Tomm6,
Top6bl, Topbp1, Tor1a, Tor1b, Tor3a, Tpbg, Tpd52l2, Tph1, Tpm3, Tppp3, Tpr, Tprg1l, Tpsb2, Tpst2, Tpt1, Traf7, Traip, Tram1, Trappc11, Trappc14, Trappc2b, Trf, Trib1, Trim11, Trim12c,
Trim26, Trim27, Trim54, Trim69, Trim7, Triobp, Trip4, Trir, Trmt1, Trmt10c, Trmt13, Trmt1l, Trmt9b, Trp53, Trp53bp1, Trpm3, Trpm8, Trub2, Tsc2, Tsc22d4, Tshz2, Tspoap1, Tspyl2, Tspyl4, Tspyl5,
Tst, Ttc1, Ttc21b, Ttc22, Ttc23, Ttc27, Ttc4, Ttc7, Ttc8, Ttf1, Ttll1, Ttll4, Ttpal, Ttr, Tuba1c, Tuba8, Tubb5, Tubd1, Tube1, Tubgcp5, Tubgcp6, Tufm, Twf1, Txlna, Txlng,
Txndc16, Txndc17, Txnip, Txnl4b, Txnrd1, Txnrd3, Tysnd1, Tyw1, Tyw2, Tyw5, Uap1, Uap1l1, Uba2, Uba5, Uba7, Ubc, Ube2e1, Ube2e2, Ube2e3, Ube2q2, Ube2ql1, Ube2t, Ube2u, Ube2v1, Ube2w,
Ube3c, Ube4b, Ublcp1, Ubr3, Ubtfl1, Uck1, Uevld, Ufl1, Ugt1a1, Ugt1a5, Ugt2a3, Ugt2b34, Ugt2b35, Ugt2b36, Ugt3a1, Ulk1, Unc80, Unc93a2, Ung, Unk, Upf2, Upp2, Uqcc5, Urad, Urm1,
Urod, Uso1, Usp10, Usp2, Usp3, Usp42, Usp45, Usp48, Usp5, Uts2, Vac14, Vangl1, Vapa, Vash2, Vasp, Vav3, Vcp, Vezt, Vgf, Vgll4, Vkorc1, Vmn1r33, Vmn1r38, Vmn1r39, Vnn3,
Vps13a, Vps13d, Vps26a, Vps28, Vps29, Vps33b, Vps53, Vrtn, Vta1, Vwa2, Vwf, Wac, Wars1, Washc2, Washc3, Wbp1, Wbp1l, Wbp2, Wdfy2, Wdfy3, Wdr26, Wdr4, Wdr45, Wdr45b, Wdr5b,
Wdr62, Wdr7, Wdr72, Wdr76, Wdr77, Wdr93, Wdsub1, Whr1, Wipi1, Wnt11, Wrap53, Wrap73, Wscd1, Wwc2, Wwox, Wwtr1, Xab2, Xaf1, Xndc1, Xntrpc, Xpnpep1, Xpot, Xpr1, Xrcc3, Xrcc5,
Xrra1, Xylt2, Yars2, Yif1b, Yju2b, Ypel5, Yy2, Zap70, Zbed6, Zbtb20, Zbtb24, Zbtb37, Zbtb6, Zbtb7b, Zbtb8os, Zc3h11a, Zc3h12a, Zc3h6, Zcchc14, Zcchc9, Zcwpw1, Zer1, Zfand2a, Zfand5, Zfc3h1,
Zfp1, Zfp1006, Zfp106, Zfp110, Zfp113, Zfp143, Zfp157, Zfp160, Zfp189, Zfp207, Zfp260, Zfp266, Zfp267, Zfp273, Zfp277, Zfp280d, Zfp300, Zfp324, Zfp329, Zfp346, Zfp35, Zfp354b, Zfp354c, Zfp40, Zfp407,
Zfp418, Zfp445, Zfp449, Zfp454, Zfp457, Zfp46, Zfp51, Zfp516, Zfp523, Zfp566, Zfp592, Zfp598, Zfp653, Zfp667, Zfp672, Zfp687, Zfp691, Zfp696, Zfp707, Zfp709, Zfp715, Zfp759, Zfp764, Zfp770, Zfp790,
Zfp830, Zfp866, Zfp867, Zfp87, Zfp871, Zfp932, Zfp94, Zfp953, Zfp956, Zfp963, Zfp972, Zfp975, Zfpl1, Zkscan17, Zmym1, Zmym4, Zmynd12, Zng1, Znhit6, Zpr1, Zranb1, Zranb3, Zscan12, Zscan22, Zscan26,
Zswim4, Zup1, Zwilch, Zxdc
